Organism: Homo sapiens
Source: CellMarker 2.0
Tissue: Cardiac atrium
Condition: normal

Marker genes (7):
- TRAT1 (T cell receptor associated transmembrane adaptor 1): review (PMID 32403949)
- SKAP1 (src kinase associated phosphoprotein 1): review (PMID 32403949)
- CD53 (CD53 molecule): review (PMID 32403949)
- CD69 (CD69 molecule): review (PMID 32403949)
- CD2 (CD2 molecule): review (PMID 32403949)
- ADGRE5 (adhesion G protein-coupled receptor E5): reported as CD97; review (PMID 32403949)
- PTPRC (protein tyrosine phosphatase receptor type C): reported as CD45; review (PMID 32403949)

Cell type: T cell, Cardiac atrium
Cell Ontology: CL:0000084
Papers: Transcriptional and Cellular Diversity of the Human Heart. Circulation 2020 (PMID 32403949)
